transmembrane receptor protein tyrosine kinase activity
Danio rerio, Gene Ontology annotations

Combining with a signal and transmitting the signal from one side of the membrane to the other to initiate a change in cell activity by catalysis of the reaction: ATP + a protein-L-tyrosine = ADP + a protein-L-tyrosine phosphate.

Identifier: GO:0004714
Parent terms: is a protein tyrosine kinase activity; is a transmembrane receptor protein kinase activity
Child terms with annotated genes: ephrin receptor activity (16); fibroblast growth factor receptor activity (5); insulin receptor activity (2); macrophage colony-stimulating factor receptor activity (2); platelet-derived growth factor receptor activity (2); vascular endothelial growth factor receptor activity (5); protein tyrosine kinase collagen receptor activity (4); brain-derived neurotrophic factor receptor activity (1)
Aspect: molecular function
Evidence codes: IBA biological aspect of ancestor; IEA electronic annotation; ISS sequence or structural similarity

Genes annotated directly (2):
- alk (ALK receptor tyrosine kinase): enables, IEA; IBA; ISS PMID:14961282
- ror2 (receptor tyrosine kinase-like orphan receptor 2): enables, IBA

Genes annotated directly: enables, IEA (41):
epha7, csf1ra, csf1rb, flt4, mst1rb, insra, erbb3b, epha6, ddr1, epha3, erbb4a, pdgfra, tnk1, epha4b, fgfr1b, kdr, ephb3b, erbb4b, ros1, erbb3a, ephb2b, pdgfrb, axl, fgfr2, ddr2l,
ntrk2a, epha8, ntrk2b, fgfr1bl, fgfr4, fgfr1a, igf1rb, fgfr3, ephb2a, igf1ra, epha4l, ephb1, kdrl, tie1, ddr2b, ddr2a

Genes annotated directly: enables, IEA; IBA (19):
ek1, epha2b, epha4a, ephb3a, ephb4a, ephb4b, ephb6, kita, kitb, ltk, mertka, mst1ra, ntrk1, ntrk3a, ntrk3b, si:ch73-383l1.1, si:ch73-40a2.1, tek, tyro3

Shown not to apply (2):
- ror1 (receptor tyrosine kinase-like orphan receptor 1): enables, IBA
- ryk (receptor like tyrosine kinase): enables, IBA

Further genes annotated to more specific terms (2):
nrp1a, si:ch211-167j9.5
